DZIP1 (DAZ interacting zinc finger protein 1)
Homo sapiens, ChEA3 tissue library, heart

Content: genes co-expressed with the factor in samples of this tissue

Co-expressed genes (300):
MPZL1, STT3A, GPX8, PGM3, DOCK7, KIF3B, SEC31A, CNN3, TMEM181, ALDH18A1, MINPP1, ENTPD7, ARMC9, SLC37A3, RPGRIP1L, AP3B1, TTC3, CEP164, CYFIP1, MAN2A1, POGLUT2, PRRC1, TCTN3, NSF, SEC24A,
SLC39A6, ZNF561, TPGS2, SLC24A1, GGCX, MEST, TPST1, YIPF5, PIGG, PAPSS1, TTC8, EXT2, CHD3, CLINT1, SEC24D, GLB1L, SCRN1, OTUB2, OSTC, COPB2, BBS7, VPS41, CACNB3, COPB1, IFT52,
PRKCI, EXTL2, TLCD3A, RRBP1, RPS6KC1, BACE1, ACLY, FMNL2, IKBIP, FKBP14, RAB23, DDX31, MYO1B, SEPTIN11, C14orf132, GOLGA5, ADAMTS12, XXYLT1, TBL2, KIRREL1, CLTC, IARS1, SUSD1, GNAQ, ASCC3,
NEK6, POLH, FAM114A1, HDLBP, MYH10, SLC2A10, SEC23IP, ANO10, EML4, RARS1, ADAM10, RARS2, LZTFL1, CCNG2, KDELR2, KYAT3, TSPAN5, ARHGEF34P, TPM4, EXT1, ANKIB1, WDFY1, KIAA0753, OAT, PSMD5,
SNX30, TRAF3, RAI14, ZKSCAN5, XRN2, ACACA, LPIN2, VPS4B, RPN2, SSR1, ZFP69B, SLC36A1, FKTN, STK36, EVC, DDX47, ATP11C, SLC39A11, ZNF425, PLRG1, TP53, MAP4K5, ZNF616, TOR1A, TULP3,
GFPT1, TCP11L1, COL5A2, DHX40, UTP14C, ENC1, ZNF281, TMEM237, PGM2, CLIP3, VCAN, SPTLC2, SLC35G1, GPR156, WDR11, ZDHHC9, LRRC8D, E2F3, MTMR2, CDH11, GALNT1, TRIM32, ADAMTS3, TWSG1, PAWR,
NECAP2, TAF2, YEATS2, RSPRY1, ZNF497, WDR19, SNX2, SUMF1, AC090094.1, PRKD1, FANK1, SPART, SIPA1L1, GLT8D1, CCDC6, DCTD, TIGD2, SPATA31H1, PTPRF, ACTN4, SLC31A1, FCHSD1, SDAD1, COL1A2, TMEM243,
BUB3, OCRL, GANAB, UTP25, CHD1L, FN1, ABL1, TMED3, ACTR3, PDIA5, BZW1P2, TRAF5, B4GALT4, S100PBP, RNF182, ALG2, GTF2H3, TMEM184C, TGFBR1, TCAF1, ZBED4, LASP1, FKBP10, APMAP, TSHZ3,
ALG1, ATP6AP2, TCF12, EEF1AKMT3, P4HA1, PDIA3, CALU, ATP8B2, ARF3, PXDN, DDX20, VAV2, SUFU, GBA1LP, TNFRSF21, LIMK2, FAM171B, TP53RK, GPC6, RBBP9, NIPA2, CAPRIN1, NUDT5, SRPK2, SRPK1,
SQLE, RAB8A, ARF4, LDAH, XPO6, DCTN5, STON1, DIAPH3, PPIB, ENAH, XPOT, SDC1, SSR2, ARFIP2, SRC, FBXO17, GTF2H1, MAGED1, SRPRB, SLC35B4, ERLIN1, SLC9D1, TWF1, SEZ6L2, SPARC,
DDOST, GAREM2, LAMB1, CTPS1, TMSB10, PLS3, MRC2, DTD2, RNF145, SAMD15, GALNT10, HS2ST1, TMEM39A, SRP72, RAP1GDS1, FSTL1, MYO1D, MMP14, BASP1, DENND10, SLC35B3, DNAI3, HHIPL1, C6orf120, COG6,
TRIM5, CKAP4, CDK7, DEPDC7, GLMP, FIG4, HLCS, HMGCR, OSBPL3, LRRC59, ANXA2, MCFD2, TAF1B, DNAJC22, FAF2, RCN2, ARFIP1, RFX7, ERGIC3, DERL2, SNX25, DLG5, BFAR, CAPN2, STIMATE
